TG(18:1(11Z)/20:2n6/18:1(9Z))
Homo sapiens, Harmonizome dataset HMDB Metabolites of Enzymes

Link: http://www.hmdb.ca/metabolites/HMDB49430
Set type: metabolite
Association: protein-metabolite associations by manual literature curation
Measurement: association by literature curation

Genes (34):
APOA1, APOA4, APOA5, APOB, APOC3, APOE, CD36, CEL, CES1, CETP, CPT1A, CPT1B, CPT2, DGAT1, DGAT2, LIPA, LIPC, LIPE, LIPF, LIPG, LPL, MGLL, MOGAT1, MOGAT2, MOGAT3,
MTTP, P4HB, PLB1, PNLIP, PNLIPRP1, PNLIPRP2, PNPLA3, PNPLA4, SLC27A1
